GO term: glyphosate metabolic process
Species: Arabidopsis thaliana
Database: Gene Ontology annotations
Description: The chemical reactions and pathways involving glyphosate, a broad-spectrum herbicide also known by the trade name Roundup. It is a member of a broad class of compounds known as phosphonic acids, which contain a direct carbon-to-phosphorus (C-P) bond.
Identifier: GO:0018920
Synonyms: glyphosate metabolism; Roundup metabolic process; Roundup metabolism
Parent terms: is a modified amino acid metabolic process; is a phosphorus metabolic process; is a oxoacid metabolic process
Aspect: biological process
Evidence codes: IMP mutant phenotype

Genes annotated directly (2):
- AT1G48860 (RNA 3'-terminal phosphate cyclase/enolpyruvate transferase, alpha/beta): acts upstream of or within, IMP PMID:3481024
- AT2G45300 (RNA 3'-terminal phosphate cyclase/enolpyruvate transferase, alpha/beta): acts upstream of or within, IMP PMID:3481024
